Set: pp4
Species: Homo sapiens
Database: Harmonizome dataset GeneRIF Biological Term Annotations
Set type: biological term
Association: gene-biological term associations from literature-supported statements describing functions of genes
Measurement: association by literature curation

Genes (9):
H2AX PPP4R3B MAP4K1 TNF TP53 IRS4 PPP4R2 PPP4C PPM1D
